Gene set: SNAI3
Species: Homo sapiens
Database: Harmonizome dataset JASPAR Predicted Human Transcription Factor Targets 2025
Description: snail family zinc finger 3. SNAI3 is a member of the SNAIL gene family, named for the Drosophila snail gene, which plays roles in mesodermal formation during embryogenesis (Katoh and Katoh, 2003 [PubMed 12579345]).[supplied by OMIM, Apr 2009] (NCBI Entrez Gene Database, 333929)
Link: https://ncbi.nlm.nih.gov/gene/333929
Set type: transcription factor
Association: target gene-transcription factor associations predicted using known transcription factor binding site motifs
Measurement: association by computational motif search

Genes (2500):
CSF2RA QTGAL GRK1 KRTAP5-2 EPS8L2 KRTAP5-7 TESMIN KRTAP2-2 CYB5A ZKSCAN3 AQP12A KRTAP4-2 DUT-AS1 TBC1D3G H3C7 SUN1 FAM25G SLIT3 PDE4C H2BC4 H4C15 RAB22A ZNF835 H2AC11 KRTAP4-4
THOC3 KRTAP5-1 NANOS3 PXDNL FBXL15 TEX28 TKTL1 SDR42E2 NPY4R2 KRTAP5-4 CRELD2 IRF7 KRTAP4-12 MAB21L4 KRTAP4-5 SPNS1 USP32 LRRC27 KRTAP2-3 AURKAIP1 SBK1 CCDC188 RNASE1 PLA2G4B CDRT15L2
CIMIP2A ADGRB2 MT1HL1 SH2D3C PRR22 KRTAP10-6 ITM2C CDK10 AGA-DT CEACAM16 PRAP1 TBC1D3K LRRC26 SCGB1A1 APOL6 PPAN-P2RY11 SAA2 CD164L2 TSPEAR FAM47E-STBD1 LVRN KBTBD12 SLC39A13-AS1 GALP ECHS1
AQP12B IL1RN SCYGR1 SLC38A5 SLC6A4 GUCA2B FTHL17 LINC02893 TRPM5 KCNQ1 SLC12A6 TRAPPC2L KRTAP4-6 F13A1 KRTAP12-4 UMOD KIAA2013 POLGARF MOGAT3 KRTAP4-3 SYCP2 TINAGL1 PADI1 SLC25A23 TRIM75
SMIM44 ETF1 INS-IGF2 INS TBC1D3E MARVELD3 ZNF701 HAGHL MYO7A OR10Q1 SNX10 RGL4 SLC25A34 CH25H ZNF483 MARCO LIN9 ZMYND15 TRIM6-TRIM34 MMAB ACER1 GAL3ST3 INCA1 RSPO4 UBA6
POTEF TMPRSS6 ALG12 AGO1 THBS3 UBL4B KANSL1 FDX2 CLN3 ANO9 MMP28 ZP4 OR2V1 IL7 ANKRD63 TOR4A SCGB1C2 LEFTY2 FBP1 CENPS-CORT SGPP2 NPDC1 OC90 DNAJC4 CEBPA
ZNF212 KCNK16 RFX6 SLC23A3 SCYGR3 VN1R5 FIBCD1 FSCN2 ING3 MROH5 ZNF574 IRF9 PF4 VDAC2 GPR148 CHRNA2 HEATR9 IL3RA FAM241B OR6J1 NDUFAB1 TPSAB1 LRCH4 ATP6V0E2 KLC3
CYP11B2 RNF138 MX2 RDH13 WFDC1 ANAPC4 ZNF185 ZNF491 CCDC120 ANKRD2 SIGLEC11 KRTAP10-2 SCN4A CAMSAP1 SLC22A14 MT1G ANXA8L1 KRTAP10-1 FYCO1 KRTAP4-1 MCOLN3 AK4 TIFAB NLRP3 UCN
PCDHA6 CCR7 PRSS58 XYLB RUFY4 ENTPD3 MCF2L CAPN2 BCCIP GNPDA1 INTS15 OVCA2 STK32C ACKR4 BPI GCGR HMGN2 TGFBRAP1 OR5AU1 RAB38 CEP170B RABGAP1 ZFPM1 UROS CDC50B
CT45A1 SCFD2 SQSTM1 AHNAK2 GARIN5A MTMR9 ZNF439 GUCA1ANB-GUCA1A RNF123 TTF2 DYNC2I1 TAF11L7 CDPF1 EMC10 FANCF CASP2 PKMYT1 LRR1 LMTK2 GPER1 MAGED4 ACTL9 SLC2A7 TMEM81 RAD54L
RALGAPB TMEM68 ELL ADIPOQ NTNG2 SLC47A2 OLIG3 DGAT2 CNRIP1 H2AX MTX1 TBC1D3I RNASE7 MALL NPRL3 CRIPTO3 MVK LY6G5B CCN6 OSBPL7 RCN3 SOS1 MRTFB GDNF IRF5
CCM2L CXCL16 DNAJC1 MED14 RSPH3 C2CD4A GALNT15 MOCOS PPP1CA A1BG IQCF6 DSC3 AKR1B10 TMEM238 RETN KRTAP5-11 ERP44 SLC14A1 ZNF239 COLEC12 THEM5 HERPUD1 WDR4 NDUFV3 TFDP1
OPN1MW3 ADGRA1 L3MBTL1 ULK4 LSR TM7SF2 CROCC2 CYB5R5 NUP35 FUT2 ARRDC1 PSME1 PARVG DENND3 LCN10 CELA3A TINAG ATP6V0C MAB21L3 RRAD ANKRD65 ENTHD1 CTSL IQANK1 TNFRSF1B
OR13J1 VPREB3 DDRGK1 REEP2 MXI1 HSBP1 ZG16 KRTAP10-3 CEP164 PDE1B NSUN5 ATP1B1 CERS4 FUCA1 UBE2Z KRTAP4-8 MED9 PLEKHF2 WDR64 GAB2 MAPK14 MYLK2 SPACA5 LRTM2 RALB
EPHX1 BUB1B-PAK6 CSTB DNAH14 ALG1L2 RGS6 SCYGR6 OR10H1 IL17C FIGLA FGFR4 SYNGR2 NSFL1C TEKTIP1 LIPN CHGA ARHGAP39 CHORDC1 IQCK TSGA10IP ASIC3 CCDC88B MYO5C KRI1 IL17REL
CEP104 CUL5 RUNDC3A DHX34 FAM20A CLDN34 CYB5B HIGD1C TMEM245 STAB1 PTCRA KRTAP10-5 PROK2 FGF1 KRT39 BICDL2 ZBP1 MZT2A ATRIP CRIP3 CALML3 COL20A1 ADGRG5 SIGLEC5 PEX10
F7 CCKAR SLC23A1 DCP2 ARHGAP28 CYB5R3 MKNK2 SNCG GPR26 BCAR3 SECTM1 EML5 H2BK1 SLC7A11 SAC3D1 CCDC9 ZNF479 TRPV2 ZNF805 LRRC18 PCARE CCL17 CXCL17 DNAAF3 SLC22A24
NLRP7 RIMBP3B DIDO1 DMAP1 PSEN1 CIROZ TMPRSS4 SIAH1 NKD2 TAF11L14 PIGM CYFIP2 PRR19 DDX55 PKIA PARP10 GPS2 TMOD1 ASIC1 MRPL40 UNK PCNX2 KLHL2 IGFBP5 ARID3A
GPR52 ATP6V0B ANKRD37 DAPP1 GPHRA FAM236C GGT6 H3C13 ASRGL1 NOSTRIN FOXI1 CDC34 CD8A ZNF260 TNS4 MRPL14 PRPF18 RTN4R DAND5 ZNFX1 OVOL3 CARD14 SEC14L6 PGAM4 VPS51
FTSJ3 LOC107985101 CPSF4L ADGRD2 SLC25A10 ADAMTS18 SLC9B1 PNLIPRP1 MPZ RDH5 METTL26 LOC102724652 ADORA3 IER5L HVCN1 FCGRT ATL3 ADRA2B CA6 MUC17 MRPL38 CCDC144A MAP2K3 DCHS2 KIAA0232
DDX18 FOXD4L6 FAM110A ERC2 SLC38A3 LTF KRTAP1-4 ASNS GLS2 ATP2B4 DBNL CLDN19 JRK AKR7A3 ZSCAN2 CALML5 GRM7 PPOX ASZ1 MRPS34 YAP1 CEP295 OR8H3 CPXM2 CEP250
GALR3 OR1D5 CCER1 EPS8L1 RAB3IP CD248 PHF10 FBXO15 CTNNBL1 CIAO3 MTHFR SDCBP2 SRARP WBP2NL ALDH5A1 CNKSR3 HHEX CLYBL KCNJ12 SAMD8 MPG OTOG RHBDL1 NUDT19 OR11L1
SSU72L1 CTNNBIP1 TBC1D26 MARK2 CEMP1 HECA DCTN6 UNC13D LMTK1 METTL24 SSR4 JPH1 DNAJC5 DHDDS PTPN6 CALHM1 VIPR1 ERAL1 OR2T34 TMEM256 AOX1 UTP15 REXO2 CAV3 SCGB3A1
OR10S1 SYN1 BOLA2B IRF6 AMIGO3 GHSR RPS26 NXPH4 CYCS SPRR1A ZNF133 DNHD1 DNAJC5G THTPA LAMA4 PANO1 CHCHD4 TMEM43 RNF186 ASS1 OGFR OR51F1 FLNA CAPN9 HYAL2
CHURC1-FNTB STH GPNMB FERMT3 MZB1 KLF17 IL1R1 CCL24 GALNT18 RNF182 B4GALT7 GOLGA6L2 ZBTB47 ST20-MTHFS ZCCHC4 SPINK7 KRTAP16-1 ACTL7B CD160 GPR31 COX6C MUC1 LHB HBZ PNPLA6
ATP8B1 GABRR1 TRIP4 SPO11 KDF1 EPHA1 CRCT1 INSC CCNQ METAP2 GALNS TNFSF14 EFCAB6 MOB3B MOGAT2 NBPF20 LMNB2 EDN2 ALPP CAPN10 VPS35L SACS RNGTT RAB11FIP5 CSF2RB
LAP3 MS4A13 TMEM132A SLC5A10 PXDN SMIM15 SMIM13 NEK8 VWF S100A10 ALDH3B1 ERVW-1 IL17RB GPX6 SACK1H CC2D2A PAM16 SLC51B BNIP3L MVB12A BST2 CADPS CLDN8 MED29 FAM81A
DUSP28 SLC25A37 PLXND1 POU3F1 SNAI1 RNF17 SBDS RAB3A TBC1D3 TBC1D3B MYADML2 SLC12A5 SERPINB7 KDELR2 ANKRD62 MS4A12 ADAM20 MED27 SMIM36 FXYD2 FA2H NT5C PAFAH1B3 NOTCH2NLB ZNF747
EEF1AKMT4-ECE2 COPS9 NBPF10 MESP1 PDE1C TINF2 CA4 RTL8B MAGEE2 CRIP2 COPS3 PRSS38 H1-7 RASGEF1C CCNH APOA2 KCNT1 COASY METAP1 COPZ1 GNL3L ZNF395 MRPS22 TMC8 GFRA4
EPX NTN3 FERMT1 GARIN5B PRRC1 INVS SHOC2 PRMT8 PYGB CATSPERQ CRX ANKRD10 HIBCH ABCB6 OSBPL10 S100Z TPRG1 OR52B4 NISCH ERI1 KLHDC3 TRIM26 ELOVL1 SLC61A1 EFR3B
CFAP99 OCSTAMP GLT1D1 TNFAIP2 TMEM185B HSFX1 AMMECR1 GNG5B ZNRF2 MRAP SLC1A6 IFIH1 GCA ATP1A4 ZNF628 SBK2 CCL25 KRTAP10-8 NPIPA2 TP53INP2 SLC37A3 RAB19 EIF4EBP1 GUK1 APOC1
ANKRD12 RPS6KB2 DRD5 AGPS NFE2L2 ARC CACHD1 VPREB1 PSMC2 GRIK5 TMEM71 ARHGAP8 NEU3 NECTIN4 OR1L6 ELMO3 SLC45A4 OR10G3 ZBTB7B PCSK4 RPH3A SPNS3 CBLIF ADAM8 DMBX1
ZNF420 HSBP1L1 LCE1B SAFB STK33 TRIB3 LRIG2 C8B ABLIM2 TUBB3 UBL4A LRRC25 TMEM25 KIAA0753 TXNDC17 TEDC1 RND1 KRTAP10-11 ABCG4 LINGO3 C1QTNF1 EVPL CBR3 TPSD1 PRAMEF26
ATG4D H2BC26 G6PC1 MEA1 TMEM270 CD7 BMP8A GNAI1 SYT10 KIAA1671 TECPR1 ACAP1 MYO7B SPDYE8 AREG SLC11A2 SET HAS3 SYNGR3 LRBA CSAG2 GDPD2 CCDC192 GIMAP5 PLA2G10
FGD2 INTS8 SRPK3 KRT13 WDR5B PTPRR RD3 NUPR2 FAM149A B4GAT1 PAIP1 PRKCZ MRPL55 GPIHBP1 APOBEC1 CAMTA2 PRDM7 CYP4A22 B3GNT3 GINS2 TMEM187 ST3GAL6 MRGPRG VIL1 OR51G1
DDX4 SOX14 RABGAP1L ZDHHC12 DNPEP HID1 ANKRD44 ERAS PNRC2 DUS4L-BCAP29 CD99 FFAR2 SIGLEC8 GPHA2 LMAN2 SMOX RELCH PRAMEF11 PRAMEF6 PRAMEF4 OTULIN-DT MYZAP SLC2A8 IGFBP7 KIR2DS2
RELB ORAI1 MRS2 IQCC FREM3 PRSS36 RLN1 RLN2 R3HCC1L FAM177B CNNM2 FBXL6 TJP3 THUMPD3 SRGAP2 OR51I1 SLC15A1 TMEM52B KL IL17RE DRAXIN DLEU7 ADAMTS8 AVPR1B NOVA1
PIGQ NHLRC4 PDCD6IP GREB1 PNMA8A SIRAL2 ASPSCR1 PLCG2 PRRT1B MICAL3 USP44 LRRC14B P2RX1 EIF2A KRTAP3-3 PWP1 CFAP100 SHOX TNFRSF18 CTSH B3GNT5 SLC26A5 MYCL FKBP2 SEMA3E
ETV3L CYP1A2 TMEM51 FSHB OR2A4 PRR15L ERLN ZNF3 RINL ILDR1 CAMK2A MYH13 FAM217B TRPV5 CNTN3 FAM90A10 CCDC88C SLC29A4 CHRD MRM1 LRRC10 SLPI BACC1 PRTN3 KLK11
SPANXN2 TRAPPC5 TEX44 HCFC1 HNRNPA1 CBX5 AIMP1 KRT71 ENPP4 CIMIP1 CYP3A7-CYP3A51P ZSCAN25 PTGES2 ACAD9 TAF11L2 CADPS2 PRB3 SHISA7 MFSD6L CC2D1B TTC13 ARV1 SLC38A8 ADD3 SLFN11
ZFP90 CPXCR1 PTPN1 OPN3 KCNIP4 CCDC28B OR52K1 MCRIP1 FOXO6 KIRREL2 NWD1 CEP85 ANXA1 SAMD11 EDAR GTF2IRD1 MFAP5 NDFIP2 ETFRF1 TRMT11 SNX9 SLC39A13 RBPJL DNASE1L2 SFRP5
TPGS2 FABP6 FKBP5 PROC ARMCX5-GPRASP2 ARHGAP44 ADGRE5 IGFL3 ADGRE2 LRPAP1 NUTM2F TMEM82 KCNA4 TIA1 HSPB2 TCP11L2 AKAP17A AQP8 NCF1 CACNA2D4 CCNDBP1 SFTPB POLR2D PPM1F SLC22A12
SCN4B ZNF101 OBP2A TMEM40 DSCAM HOXB7 GLI4 ERGIC1 ZNF398 MUSTN1 CST2 SCYGR2 INO80B A3GALT2 AFM RNF223 MGST1 TEF C5AR1 APOL1 DNER GSX1 ACOD1 STRIP1 MPC1L
POLR2J3 NBPF4 IP6K2 NDUFB7 ZMYND10 MKS1 PLEKHH2 USP48 NPC1L1 MANF COL6A2 PTGES DLX2 ZNF558 LIX1L LCE3B COX4I2 FAM236B HRURF ELMOD1 LRRC32 STX1A SGCA PTP4A3 PDGFD
BAG3 RIPPLY3 CUX1 UGP2 GRM4 OR1F1 ZNF892 ANXA3 GALE DGCR6L PARP14 MUC3B ENO2 ETNPPL ELAC2 HBD ALDH1B1 COG5 OR10G6 CDY1B CDY2B ALOX12B CXCL10 TRIP13 TRAK1
TYSND1 ZSCAN10 CASC3 PYM1 SLC6A20 HORMAD2 U2AF2 CAMKK1 RBM15 LAPTM4B THAP6 LDAH PLS1 RPS29 ENTPD7 POLG2 TSPO2 RBM48 IDUA GNPTG ZNF761 TNNC1 DENND1A PPP4R3C TRAFD1
ACTR6 ZNF16 OR2B8 LRRC7 DOCK7 GCLC MSRB1 BNIPL SIGLEC14 TBC1D25 SGSH KCNK3 UQCC1 KBTBD8 NRP2 DNASE1 SLX4 OSBPL6 MGAT4B SSMEM1 FMO5 TMEM41A SSBP4 ZNF653 CTRB2
DEFA4 PGAM2 CELA3B BANK1 UGT2B17 HSFX3 ARHGEF16 TOP1 CCDC175 KIAA1217 ARFRP1 ATP8A1 EEF2 PHGDH PDK2 SEPTIN5 SNX19 FLNB FOXD4 FLVCR2 DUSP13B CNTNAP3 TMEM161B RASSF4 SSU72L2
SSU72L4 GNB1 TATDN3 NWD2 LDAF1 PIWIL1 SHPK ADAM32 MIURF ERAP1 SPMIP5 CENPX CD1E RHCG RPP25 SCAMP5 GOLGA4 SEC22C MCTP2 TTYH1 PON1 DALRD3 PDIA4 PLET1 CDY1
CDY2A SOHLH1 YJEFN3 SLC7A4 SLC30A1 OR4D9 ADRA1A BEX2 TUBG2 ANGPTL6 CYBRD1 MOCS2 GK5 HSD17B10 H3-4 STRC SPACA5B ZRANB2 MUSK TMSB4X LEMD1 NPPC TENM2 SARS2 DCANP1
OR6Q1 KCNJ10 HSD17B7 GIPR HSD17B8 KIF25 PRSS2 CSP2 NPBWR2 DHODH THRSP USP4 PORCN NR4A2 GGT5 PLXNB2 TMEM138 CYB561A3 EIF3C IL2 CRACR2B CALM1 KCNMB3 OSBPL5 DDHD1
H2AC25 PLEK2 MDM2 SHLD1 CD5 ARMC2 SLC24A4 DTX1 MSRB3 TYW5 HDAC7 GADD45G GAB4 CEP89 COX6A2 MSRB2 ACHE RGS16 RIN1 CCDC6 TNFSF13 SH2B2 CSAG3 SLC5A8 FBXL13
FUT7 RHOV TEKT1 CHTOP FKBP15 SLC29A2 RBFOX1 COL18A1 FOXA1 SCNN1A CCDC116 ENPP6 NPIPB11 PCP2 IGFBP2 LDHD LAG3 IL1RAPL2 CLCN6 PPP1R37 TLCD3A KCNN1 ZNF177 ZFP36L1 RBAK-RBAKDN
WNK2 IFT88 KRTAP1-3 BOLL ZFP62 HOMER2 RAMAC KLKB1 PSMB8 MKKS TIMM23B GUCA1B LMBR1 DBH PPP1R3G BCAR1 MIS12 BORA MZT1 SLC22A2 RAB36 BLVRA RNF7 ATP6V1F MAL2
CENPQ MMUT IFNAR2-IL10RB CCDC137 LGALS13 OPHN1 LARP4 ZNF556 RETNLB EVA1A CD40 APCDD1L CCDC166 EIF3D GSX2 ZNF286A BORCS6 TACR1 BIN1 CTBS ZGLP1 NLRP4 RAET1G TAS2R8 CLPP
H2AC7 NBPF3 PYGL SERP1 VENTX RASGEF1A RBL1 TDRD15 ACOT13 SOWAHC SEPTIN10 DLGAP3 STK4 SUSD3 TMEM123 NUTF2 ECHDC2 RRP1B MAEA MGST3 NEURL1B CST1 CCDC127 RPRD2 SLURP2
RCBTB2 P2RX3 NPY2R TTYH3 CD163L1 HNRNPM POLK VN1R4 SFXN5 IFNL1 SLC25A3 PRDX4 TAFA5 STIMATE LRRC72 UROC1 FECH GNPAT FSAF1 TIMM23 TACR3 CD24 LRIG1 GAS2 GPR50
SFTPA1 CCER2 ELF5 ZBED8 CD200R1 INTU GNGT1 ANKRA2 TENT5C NOTCH4 EFCAB7 YDJC AKR7L SIGLEC1 IL17F CYP2W1 KCNK17 NEXN ANKRD36 TEKT5 ZNF596 P2RY8 PTPN5 CDCA4 SYCP2L
ERN2 KRABD5 MATN4 IFFO1 PIGX BEX3 PCDHB1 MRPL41 POTEH ZNF529 ABCA2 LRATD2 NTSR1 PPP3CA BRMS1L OR9A4 PTPRE GPR155 WWP2 CORO7-PAM16 BRI3BP WDR48 CD180 PRPH2 NHLRC1
TMEM89 PPP2R2D GJB1 IGFL1 PAF1 RRP7A CATSPERH TMEM106A PLXNC1 LPIN1 RBM17 SLC36A1 DYDC1 NODAL GKN1 ZNF425 UGT2B28 TNFRSF12A LRRC47 DTX3L TNR DEF6 FOCAD MAS1L PRM2
KATNA1 RPL12 LRSAM1 ADPRHL1 ANKRD18B UGT1A1 TMEM72 GLP1R IL9R GARIN2 EPOP LOXL1 SHD RFC5 GTF2F2 PIPOX ZIC1 LIME1 NOA1 POLR2B SNRPD2 SLCO1B1 SLX1A SLX1B GGACT
RNFT1-DT NARS2 SMIM46 SBF1 SEPTIN3 ACYP1 ZBED1 DHRSX ZCCHC13 POLR1A GOPC SOX15 NAT8 KTI12 KIF20B IL36G HLA-DOB STS MAB21L2 RSAD2 MRPS23 TEC TPRX1 PSMC6 LZTS1
SHISA4 INSIG1 UCMA CD93 MYO1E CER1 GAST SPACA3 KCNJ2 PHPT1 HAT1 CD300LF PLA2G2D RAB14 SMAD4 OMG PYGO2 CRACDL ZNF823 CDSN SLC66A1 SPATA31A3 VAMP8 CACNA1G ARRDC3
ARL4D GPR42 KCNC2 MOB2 MAGEB16 LSM14A CHRFAM7A NRN1 NSUN3 SARM1 TSR3 CEACAM21 MC2R ST8SIA5 MYL6 RPS11 CCDC141 RASL10A CLIP2 PRSS23 ISL1 NR5A1 EIF3CL NUDT6 AFG2A
ADAMTS20 THSD7B BFSP2 TMEM147 NAPRT SIRT7 POMGNT2 DLL3 AP1M2 AOC2 TMEM115 RPL28 NUDT22 GARNL3 RBMY1D DCLRE1B MUC5B TDRD1 SEBOX SLC35D4 KIF9 TRIM21 MRPS9 SLC19A1 PDE8B
DYM ARHGAP9 HSD17B3 ZNF593 BAD RHBDF1 NLRP2B PTRHD1 H2BC18 TMEM238L IGFLR1 NFE2 CDK5R2 CIMIP4 ST8SIA1 B3GNT6 PMP22 REG3A SNPH ECE1 BRME1 SDR16C5 CNBD2 DUS1L TUBB8B
CCDC152 CMYA5 UROD NANOGP8 SRC KIF3C SPTY2D1 SPRR3 PHETA1 ELMOD3 KIR3DL1 IL15 AIF1L WDR76 GRID1 NDUFS2 SDF2 AKAP14 NOC3L TTC39A RHOT2 NPAS1 S100A13 GALNT11 SACK1B
LCE5A PRUNE2 POM121L12 MCRIP2 SPINK1 OR52L1 RGPD1 CAPN12 RBPJ PFKFB2 MAGEA4 LETMD1 LYPD8 SP140 COPG1 SLC2A14 IQSEC2 SLC30A6 TUT7 SPICE1 ZNF865 LEMD3 ATF7IP2 RNF14 OR10V1
PEX39 CTTNBP2NL LHFPL3 HOXC13 RCVRN RAB10 OR51A4 TXNDC15 AIPL1 PNKP OR52E2 LOC107987479 HIPK1 PGA3 DNAJC13 TBL1X RNF167 SLC25A11 PIK3AP1 TMEM91 SPESP1 DDX43 PTGR1 NPC2 NKX2-5
IL27 BIVM-ERCC5 BIVM FRG2C TSNAX TRIP6 GMIP FBXO3 GNG14 EPHA5 ZNF763 RAD52 ERC1 CD300LG GOLGA6L4 HADHB FBXO9 OIP5 RIMBP3C RIMBP3 NUP133 UQCC2 KCTD11 DES TF
CES4A TMED5 NPIPB12 INTS3 NXNL1 RNF145 KRT74 PLVAP ACAP3 PPP2R3B MAGOHB MVP F8A3 UPF1 OR10H4 PICK1 GML RNF10 WFDC5 NLRX1 CBARP ADAMTS17 TMEM130 ZNF33A GLOD5
ZMYND19 MRGPRD APBA2 LCNL1 UCN3 CABP4 LGALS9 SOAT1 NUDT7 LIPG OR10T2 BRWD1 ZDHHC21 NLRP5 ZNF429 ANKS1B MYL1 FXR2 ATP6V1C2 MTMR14 TENT5D CLDN1 CLDN16 RNF144A ZXDC
MCM8 LPP CD3E LCN12 UPB1 GAL3ST1 PATE1 CDC42 TXNDC12 OR7D4 AVIL TTR RASA4 UBE2V1 ESR1 ZNF316 GCLM FBXW8 MYLK3 ACRBP FGF20 TMEM80 TTC27 ZNF385C H1-8
RSPH10B KRTAP9-9 CHAD ATP2B3 MAPRE3 ZNF276 NYX TLE5 EHD2 QRFP SNAI3 HMOX1 ZNF146 TXNDC11 CLCNKB PNMA6A GPR25 IL36B PRDX2 CYP26A1 KLRD1 VPS72 PPBP ACOT2 JPT2
ZNF660 OR2S2 FHOD1 NPIPA6 PRAMEF18 YIPF1 IL7R NRIP3 RASSF3 DLL4 PLEKHM2 NSMCE2 CRB3 PRLH AGPAT5 FAM117B LIFR SEPTIN1 RERE TMED6 HOOK1 IPO8 DPEP2NB PADI4 CXCR4
PPP2R3A ZNF480 TM4SF5 LITAFD SPMIP11 SSTR2 SAMD12 ATP6V1E1 ASF1A SBK3 PARD6B NTPCR PLIN4 RAVER2 MFAP3L EXD1 SACM1L EMCN NALCN NECAB2 TFAP2A SEMA4G VNN1 CCDC22 CCDC200
CAMLG VTCN1 SIRPD ATG2A FCMR RPL3L KCNJ8 DMRTA1 RBSN CD74 PHF8 CATIP TMEM127 SYCE3 TXLNA SLC16A5 PSD2 GDPD1 PDCD6 OR5M11 TMEM203 NDOR1 SPSB1 ADORA2A MT1A
RCCD1 CCDC160 FBXO22 CFAP95 TMTC1 PHYHIPL SRRT APOBEC3H RIOX1 ADAMTS13 RPL27A TRIM66 AOPEP CPSF4 PNOC IKBKB CPSF2 SCGB1D2 ABCB8 CCKBR PRR30 DAPK1 APMAP ZFYVE28 POLM
STPG2 RETREG1 ABHD6 AGPAT3 IFITM3 PTPN23 CREBRF HYLS1 OXT TANK IFT122 IFNA1 AHSA1 OR7G1 MANSC1 SLC20A1 CD320 ACTG2 ECRG4 PRG2 KNG1 PTX4 BTF3L4 BTC PYCR1
PPM1G ASGR2 MAP4K2 NUDT8 MAP7 SLC25A14 SPICP3 UBA2 TGFBI NUP85 SMCO1 OBSCN FRMD5 SCX PDLIM2 MAN1C1 SLC27A4 RAB4A-AS1 UBE3C FBRS PPP1R14C BRF2 TMEM14B CXCR2 NAT14
OS9 LACTBL1 GNAZ TRAPPC12 CUX2 ABCC1 TMEM240 UBE2F ARG2 RAB3GAP2 CARD11 STXBP1 TUBB4A BORCS7 PRAMEF19 ZFP1 DEFB103B KIF1C KATNBL1 PRSS51 IL32 CEACAM19 MATK RPL36 DGKG
RNF208 UBXN2B SPTBN5 SLCO4A1 GCM2 RBCK1 RALGAPA2 CAMSAP3 IQCN BCL2L12 ZNF772 KCNB2 HDGFL1 DNAH12 PRSS57 KRTAP9-4 KDM4C RAB17 TMIGD2 XKR8 SMIM1 BIRC3 MYLIP CHMP2A DHX33
ALDOB LY6G6C NLRP9 PEAR1 FZD9 AZGP1 L2HGDH DMAC2L VCX3B LEPROTL1 FGD4 CRYZ TYW3 GAN RIC3 ADCY7 HUS1B PRSS50 SYNPO2L HMHB1 SHQ1 ZNF418 SARDH PRCD ANKRD13B
SIRT6 ANKRD24 IRAK1 APOL5 NPIPB5 WFDC12 TP53I13 SCRG1 PKNOX1 ANKMY1 PSMF1 GTF2H4 SPRR4 SULT1C3 CHAMP1 C1S PLAUR PARP12 PNMA3 CHSY3 PDCD1 HAPSTR1 YJU2 TUBA1B ZNF213
ANKRD39 ANKRD23 IZUMO2 PTGER3 SEC14L5 MBD3L5 ERCC4 EFNA2 TMCC1 KLHL25 SLC35D2 GAS2L1 ARMC1 CST8 GCNT3 CTPS1 POLL ACSL6 CCL26 PPP2R5B IGFALS CCDC74A SACK1D TAF11L6 TAF11L3
TAF11L4 AOAH SPEF1 MMP12 NUDT17 IMPACT KAT5 CFAP36 PLEKHN1 ITGB7 CYP2J2 MIA FCN2 SRRM5 SIGLEC7 BMP3 MEIG1 DCLRE1C ATP7A PGK1 TMPRSS3 FADD BCL2L2 MB NOMO2
PGCKA1 CXCL2 PRAM1 WDR38 OVCH1 LDHAL6A WFDC3 DNTTIP1 SEMA6C ETNK2 POC1B-GALNT4 CTSA AGPAT2 ASCL5 EEF1A2 SYCE1 RBM26 CCDC86 TM7SF3 NOC4L BATF2 PLEKHF1 H2AC19 XYLT2 BARHL1
SAMD4A PPL CSF1 AUH QSOX1 BID SERPIND1 TARP GRINA MYBL1 GCG SLC38A11 PRIMPOL BACE2 SLC25A5 LGR6 GRAMD4 MEFV TNFRSF25 PPM1H COQ4 TRUB2 OR52N2 ADGRG1 MUC5AC
CRIPT KRTAP4-11 SCT SMIM21 HRH2 DTNBP1 CREB1 PAEP SSTR3 TLR9 CPZ APBB1IP ZNF799 SYSRN KLHDC4 TRPV3 CTRL DEFB104B GLT6D1 FCRL6 TAS2R3 TPRX2 KLK4 FN3K MAP1LC3A
PCGF5 TAS2R5 CTXN3 TIGD2 ATP8B4 FAM13A ZNG1E DPYSL5 SH3GLB2 SAXO2 ZMAT3 GPR142 KRTAP3-2 PALD1 ANGPT4 PCDHGA5 RANBP3L FARSB CDX2 ZNF839 EXD2 MACROD1 ALOX5 AVPR1A SPTLC1
BTBD9 P2RY13 HRCT1 PFKFB1 EPCAM TFR2 CDH17 NCALD PHLDB2 MICOS10 ADAMTSL2 TCIRG1 RTBDN MMACHC CCDC163 AGAP2 FAM9C PRKCA QTRT2 ADM OR1I1 ST6GALNAC1 MRPL15 SAPCD2 CCDC27
PTF1A TVP23B PPIC ARMC5 DYRK1A CHD1L EPHA6 DISP3 TCEAL6 KLHDC7B CETP PSTPIP1 SLC39A1 HTR3C GSTT2 CAMK2G ERICH4 PPP1R3E SLC22A13 SEMA5A OR4S1 IFNLR1 SLITRK5 C1QB GPLD1
MYL6B SYCE2 CDC42BPG TXNRD1 ARHGAP26 DMBT1 DBF4B TERF2 NKX6-3 PILRA URAD LIPF SHMT2 NIPSNAP1 FAM222B SERPINA9 THOC2 GCC2 ZNF280C PPP4R2 CNTNAP3B COCH SPHKAP SCARA3 ZFYVE19
SPSB4 B3GNT2 MAPK8 KLK14 KRTAP13-3 DHRS7B AP5B1 CCDC62 LIMS2 MYDGF RARRES1 SYVN1 RNF8 CREB3L3 CHRDL2 NXF1 BTBD17 FBXO5 C1QC ADSL FCGR3B CAND1 SCRT1 DLGAP4 SRSF11
LRRC40 TTC22 ELAC1 POU2AF1 FBXL18 JUP LIN37 LCE1A PIM3 LYG2 MAGEA9 VGF GFI1B LAMP5 LINC02268 CBY3 MT1M ZNF727 GZMM EEF1AKMT2 SREBF2 LNX2 POLR2I NDUFB2 IKZF4
LAMP2 PHF20 RFTN1 ZNF474 ZNF475 HELB TMEM179B CALY MMP21 TAS1R2 ERCC1 SEMA3F DYRK4 UNKL PSG4 SCYGR4 EFCC1 IL12RB2 KRTAP12-1 KRTAP12-2 COA4 GAPT PEX11G SRPX2 KRTAP10-4
CNGA1 PUM2 RNF166 CTU2 OOSP1 FCER1G KLF14 ATP23 FZR1 SRP19 BLTP2 CAB39L WNT10B AMPD1 CYSTM1 COL22A1 GPHN OR9A2 TEX19 FANK1 DHX32 RAB3IL1 LTA SPRYD7 SEPSECS
ARMC12 DEGS1 CTNS ZNF544 KRTAP9-1 CMAS NUP107 CD200 KIF11 IDE KHDC1L SLC10A5 YIPF4 BOD1 SLC35C1 RHPN1 STRIP2 ACTRT1 WDR47 INPP4B GP9 HAMP ATOH7 GSTO1 TMEM132E
PCDHAC2 CNTRL CCNYL1 CDK20 MX1 SPEF2 KLK1 MMP1 VDAC3 IFT54 SMARCB1 GINM1 KIAA1958 F2RL3 SPECC1L OXER1 SLC25A19 PATZ1 STYK1 TNFRSF6B LGALS9C TEX13D TRAP1 COPS5 PRSS21
FCAMR SPDYE1 SPDYE2 ZPR1 PERM1 ATP8B3 PPFIA4 GOLGA8J DEPDC7 CPNE6 HPR FAM50B FLT3 CAMK1 WDR54 PPP2R2A CDC25C SCYGR5 SLC6A6 ADH1A DOCK2 LUC7L3 CCL4 RNPEP OR12D3
